sodium channel activity
Sus scrofa, Gene Ontology annotations

Enables the energy-independent facilitated diffusion of a sodium ion through a transmembrane aqueous pore or channel.

Identifier: GO:0005272
Parent terms: is a monoatomic cation channel activity; is a sodium ion transmembrane transporter activity
Child terms with annotated genes: voltage-gated sodium channel activity (27); ligand-gated sodium channel activity (15); bile acid-gated sodium channel activity (1)
Aspect: molecular function
Evidence codes: IBA biological aspect of ancestor; IEA electronic annotation

Genes annotated directly (5):
- SCNN1B (sodium channel epithelial 1 subunit beta): contributes to, IEA | enables, IEA
- SCNN1G (sodium channel epithelial 1 subunit gamma): contributes to, IEA | enables, IEA
- SCNN1A (sodium channel epithelial 1 subunit alpha): contributes to, IEA | enables, IEA
- SCN7A (sodium voltage-gated channel alpha subunit 7): enables, IBA; IEA
- PKD2L1 (polycystin 2 like 1, transient receptor potential cation channel): enables, IBA; IEA

Genes annotated directly: enables, IEA (14):
- ASIC1 (acid sensing ion channel subunit 1)
- ASIC2 (acid sensing ion channel subunit 2)
- ASIC3 (acid sensing ion channel subunit 3)
- ASIC4 (acid sensing ion channel subunit family member 4)
- ASIC5 (acid sensing ion channel subunit family member 5)
- KCNK1 (potassium two pore domain channel subfamily K member 1)
- KCNK3 (potassium two pore domain channel subfamily K member 3)
- KCNK9 (potassium two pore domain channel subfamily K member 9)
- P2RX7 (purinergic receptor P2X 7)
- PKD2 (polycystin 2, transient receptor potential cation channel)
- SCNN1D (sodium channel epithelial 1 subunit delta)
- SLC4A11 (solute carrier family 4 member 11)
- TRPM5 (transient receptor potential cation channel subfamily M member 5)
- TRPV3 (transient receptor potential cation channel subfamily V member 3)

Further genes annotated to more specific terms (31):
- CACNA1A (calcium voltage-gated channel subunit alpha1 A)
- CACNA1B (calcium voltage-gated channel subunit alpha1 B)
- CACNA1C (calcium voltage-gated channel subunit alpha1 C)
- CACNA1F (calcium voltage-gated channel subunit alpha1 F)
- CACNA1G (calcium voltage-gated channel subunit alpha1 G)
- CACNA1I (calcium voltage-gated channel subunit alpha1 I)
- GRIK2 (glutamate ionotropic receptor kainate type subunit 2)
- GRIK3 (glutamate ionotropic receptor kainate type subunit 3)
- GRIK5 (glutamate ionotropic receptor kainate type subunit 5)
- GRIN1 (glutamate ionotropic receptor NMDA type subunit 1)
- HCN1 (hyperpolarization activated cyclic nucleotide gated potassium channel 1)
- HCN2 (hyperpolarization activated cyclic nucleotide gated potassium and sodium channel 2)
- HCN3 (hyperpolarization activated cyclic nucleotide gated potassium channel 3)
- HCN4 (hyperpolarization activated cyclic nucleotide gated potassium channel 4)
- LOC100620627 (two pore channel protein 2)
- NALCN (sodium leak channel, non-selective)
- SCN10A (sodium voltage-gated channel alpha subunit 10)
- SCN11A (sodium voltage-gated channel alpha subunit 11)
- SCN1A (sodium voltage-gated channel alpha subunit 1)
- SCN2A (sodium voltage-gated channel alpha subunit 2)
- SCN2B (sodium voltage-gated channel beta subunit 2)
- SCN3A (sodium voltage-gated channel alpha subunit 3)
- SCN3B (sodium voltage-gated channel beta subunit 3)
- SCN4A (sodium voltage-gated channel alpha subunit 4)
- SCN4B (sodium voltage-gated channel beta subunit 4)
- SCN5A (sodium voltage-gated channel alpha subunit 5)
- SCN8A (sodium voltage-gated channel alpha subunit 8)
- SCN9A (sodium voltage-gated channel alpha subunit 9)
- TMEM43 (transmembrane protein 43)
- TPCN1 (two pore segment channel 1)
- TPCN2 (two pore segment channel 2)
